Pathway: FGFR2 alternative splicing
Species: Rattus norvegicus
Database: Reactome, Enrichment Map gene sets
Identifier: R-RNO-6803529.1
Note: members projected from human orthologs

Genes (17):
Ncbp2 Polr2f LOC120098305 Gtf2f2 Gtf2f1 Polr2a Polr2g Polr2e AC109542.1 Polr2d Hnrnpa1 Ncbp1 Polr2b Polr2i Polr2j Polr2c Ptbp1
